# SIN3A (SIN3 transcription regulator family member A)

Organism: Homo sapiens
Source: TransmiR v3, ChIP-seq

Level 1: binding at a predicted promoter (297):
hsa-mir-4440 hsa-mir-5787 hsa-mir-1301 hsa-mir-550b-2 hsa-mir-10397 hsa-mir-6511a-2 hsa-mir-4724 hsa-mir-6773 hsa-mir-33b hsa-mir-5694 hsa-mir-9899 hsa-mir-564 hsa-mir-4690 hsa-mir-6799 hsa-mir-12121 hsa-mir-1302-3 hsa-mir-6736 hsa-mir-4726 hsa-mir-6721 hsa-mir-670 hsa-mir-139 hsa-mir-4667 hsa-mir-6077 hsa-mir-4697 hsa-mir-6863
hsa-mir-212 hsa-mir-7152 hsa-mir-3198-2 hsa-mir-6504 hsa-mir-4632 hsa-mir-1252 hsa-mir-938 hsa-mir-199a-1 hsa-mir-132 hsa-mir-4466 hsa-mir-6859-2 hsa-mir-3180-5 hsa-mir-9-1 hsa-mir-10395 hsa-mir-6793 hsa-mir-604 hsa-mir-9718 hsa-mir-4308 hsa-mir-2681 hsa-mir-4737 hsa-mir-128-1 hsa-mir-9903 hsa-mir-3183 hsa-mir-6081 hsa-mir-4522
hsa-mir-3929 hsa-mir-181b-1 hsa-mir-10398 hsa-mir-4708 hsa-mir-4797 hsa-mir-6132 hsa-mir-3529 hsa-mir-8075 hsa-mir-7846 hsa-mir-3166 hsa-mir-4678 hsa-mir-4260 hsa-mir-607 hsa-mir-12130 hsa-mir-4705 hsa-mir-3169 hsa-mir-2861 hsa-mir-4640 hsa-mir-4793 hsa-mir-4442 hsa-mir-4763 hsa-mir-10394 hsa-mir-5087 hsa-mir-6829 hsa-mir-96
hsa-mir-587 hsa-mir-12133 hsa-mir-146b hsa-mir-12119 hsa-mir-4753 hsa-mir-1234 hsa-mir-125b-1 hsa-mir-6740 hsa-mir-5194 hsa-mir-3688-2 hsa-mir-6860 hsa-mir-3190 hsa-mir-3151 hsa-let-7a-3 hsa-mir-638 hsa-mir-3159 hsa-mir-3913-1 hsa-mir-4508 hsa-mir-3675 hsa-mir-1184-1 hsa-mir-6510 hsa-mir-7850 hsa-mir-5707 hsa-mir-1302-10 hsa-mir-12122
hsa-mir-378h hsa-mir-10526 hsa-mir-5704 hsa-mir-6068 hsa-mir-3174 hsa-mir-9902-2 hsa-mir-4754 hsa-mir-4441 hsa-mir-550b-1 hsa-mir-153-1 hsa-mir-1179 hsa-mir-8076 hsa-mir-4688 hsa-mir-183 hsa-mir-5692c-2 hsa-mir-7112 hsa-mir-3135a hsa-mir-6724-1 hsa-mir-10401 hsa-mir-3200 hsa-mir-16-1 hsa-mir-1271 hsa-mir-760 hsa-mir-4520-2 hsa-mir-4672
hsa-mir-649 hsa-mir-3184 hsa-mir-449b hsa-mir-7155 hsa-mir-3191 hsa-mir-1538 hsa-mir-548ap hsa-mir-10a hsa-mir-6796 hsa-mir-9898 hsa-mir-5189 hsa-mir-5696 hsa-mir-5703 hsa-mir-6777 hsa-mir-12132 hsa-mir-603 hsa-mir-6770-2 hsa-mir-4513 hsa-mir-3155a hsa-mir-2276 hsa-mir-3180-4 hsa-mir-626 hsa-mir-4306 hsa-mir-7854 hsa-mir-2467
hsa-mir-548c hsa-mir-219a-1 hsa-mir-661 hsa-mir-3661 hsa-mir-34a hsa-mir-639 hsa-mir-149 hsa-mir-190a hsa-mir-23b hsa-mir-1255b-2 hsa-mir-3143 hsa-mir-6800 hsa-mir-3158-2 hsa-mir-548d-2 hsa-mir-107 hsa-mir-503 hsa-mir-568 hsa-mir-5188 hsa-mir-1258 hsa-mir-449a hsa-mir-4794 hsa-mir-5708 hsa-mir-204 hsa-mir-1843 hsa-mir-6737
hsa-mir-7845 hsa-mir-10400 hsa-mir-449c hsa-mir-7-2 hsa-mir-7978 hsa-mir-26b hsa-mir-4328 hsa-mir-7107 hsa-mir-12127 hsa-mir-6090 hsa-mir-4503 hsa-mir-3921 hsa-mir-3180-1 hsa-mir-6815 hsa-mir-28 hsa-mir-4429 hsa-mir-9986 hsa-mir-15a hsa-mir-4660 hsa-mir-4530 hsa-mir-24-1 hsa-mir-3648-1 hsa-mir-27b hsa-mir-4796 hsa-mir-12115
hsa-mir-620 hsa-mir-3919 hsa-mir-9-3 hsa-mir-3678 hsa-mir-371b hsa-mir-8065 hsa-mir-4638 hsa-mir-12118 hsa-mir-222 hsa-mir-12128 hsa-mir-4256 hsa-mir-1913 hsa-mir-4734 hsa-mir-10393 hsa-mir-12136 hsa-mir-4514 hsa-mir-3619 hsa-mir-11401 hsa-mir-3124 hsa-mir-4284 hsa-mir-3180-3 hsa-mir-1537 hsa-mir-5093 hsa-mir-3648-2 hsa-mir-548o
hsa-mir-10399 hsa-mir-6757 hsa-mir-6823 hsa-mir-1225 hsa-mir-9851 hsa-mir-3155b hsa-mir-4716 hsa-mir-885 hsa-mir-3199-1 hsa-mir-5693 hsa-mir-6080 hsa-mir-422a hsa-mir-424 hsa-mir-4712 hsa-mir-129-2 hsa-mir-4784 hsa-mir-135b hsa-mir-3960 hsa-mir-4279 hsa-mir-335 hsa-mir-3649 hsa-mir-601 hsa-mir-6892 hsa-mir-8072 hsa-mir-4669
hsa-mir-6529 hsa-mir-4486 hsa-mir-3178 hsa-mir-221 hsa-mir-4802 hsa-mir-6810 hsa-mir-197 hsa-mir-3913-2 hsa-mir-1302-2 hsa-mir-4746 hsa-mir-7-3 hsa-mir-3928 hsa-mir-3185 hsa-mir-4757 hsa-mir-4285 hsa-mir-1263 hsa-mir-4671 hsa-mir-3128 hsa-mir-6073 hsa-mir-4735 hsa-mir-3145 hsa-mir-6772 hsa-mir-10392 hsa-mir-3150b hsa-mir-4301
hsa-mir-3613 hsa-let-7b hsa-mir-582 hsa-mir-6513 hsa-mir-4674 hsa-mir-7150 hsa-mir-320b-1 hsa-mir-4748 hsa-mir-6131 hsa-mir-3180-2 hsa-mir-486-1 hsa-mir-10523 hsa-mir-181a-1 hsa-mir-103a-1 hsa-mir-8083 hsa-mir-2682 hsa-mir-584 hsa-mir-5004 hsa-mir-3133 hsa-mir-4505 hsa-mir-548z hsa-mir-10396a

Level 2: binding at a promoter supported by high-throughput data (568):
hsa-mir-30d, hsa-mir-4506, hsa-mir-4453, hsa-mir-6819, hsa-mir-99a, hsa-mir-1291, hsa-mir-339, hsa-mir-3137, hsa-mir-6868, hsa-mir-3179-1, hsa-mir-2110, hsa-mir-6877, hsa-mir-5009, hsa-mir-4777, hsa-mir-19b-1, hsa-mir-99b, hsa-mir-4292, hsa-mir-548l, hsa-mir-4326, hsa-mir-1244-1, hsa-mir-361, hsa-mir-6866, hsa-mir-1227, hsa-mir-4762, hsa-mir-1178,
hsa-mir-4741, hsa-mir-6767, hsa-mir-4663, hsa-mir-6768, hsa-mir-196a-1, hsa-mir-6853, hsa-mir-632, hsa-mir-6747, hsa-mir-3939, hsa-mir-4680, hsa-let-7f-1, hsa-mir-6759, hsa-mir-922, hsa-mir-4448, hsa-mir-6755, hsa-mir-4755, hsa-mir-548al, hsa-mir-623, hsa-mir-15b, hsa-mir-3611, hsa-mir-3677, hsa-mir-943, hsa-mir-2277, hsa-mir-4639, hsa-mir-4655,
hsa-mir-1908, hsa-mir-580, hsa-mir-378j, hsa-mir-924, hsa-mir-597, hsa-mir-6864, hsa-mir-4482, hsa-mir-548d-1, hsa-mir-4511, hsa-mir-6776, hsa-mir-3680-2, hsa-mir-3146, hsa-mir-3153, hsa-mir-4685, hsa-mir-3936, hsa-mir-4781, hsa-mir-100, hsa-mir-7106, hsa-mir-6882, hsa-mir-6879, hsa-mir-548aa-2, hsa-mir-3163, hsa-mir-6125, hsa-mir-6855, hsa-mir-548s,
hsa-mir-3120, hsa-mir-6831, hsa-mir-6753, hsa-mir-4485, hsa-let-7g, hsa-mir-6124, hsa-mir-6888, hsa-mir-3615, hsa-mir-93, hsa-mir-6802, hsa-mir-4745, hsa-mir-593, hsa-mir-6758, hsa-mir-6766, hsa-mir-429, hsa-mir-567, hsa-mir-3177, hsa-mir-6742, hsa-mir-625, hsa-mir-6830, hsa-mir-6730, hsa-mir-7856, hsa-mir-3121, hsa-mir-4434, hsa-mir-1303,
hsa-mir-628, hsa-mir-378a, hsa-mir-6894, hsa-mir-636, hsa-mir-3193, hsa-mir-5584, hsa-mir-4677, hsa-mir-6511b-1, hsa-mir-4730, hsa-mir-6833, hsa-mir-4461, hsa-mir-4769, hsa-mir-933, hsa-mir-1322, hsa-mir-18a, hsa-mir-6512, hsa-mir-6760, hsa-mir-6741, hsa-mir-562, hsa-mir-4263, hsa-mir-1539, hsa-mir-590, hsa-let-7i, hsa-mir-3171, hsa-mir-4664,
hsa-mir-6820, hsa-mir-6770-1, hsa-mir-5091, hsa-mir-1915, hsa-mir-6883, hsa-mir-6806, hsa-mir-6790, hsa-mir-6787, hsa-mir-6752, hsa-mir-553, hsa-mir-6847, hsa-mir-6729, hsa-mir-6848, hsa-mir-4775, hsa-mir-765, hsa-mir-644a, hsa-mir-4646, hsa-mir-3129, hsa-mir-423, hsa-mir-769, hsa-mir-8485, hsa-let-7e, hsa-mir-3150a, hsa-mir-658, hsa-mir-6837,
hsa-mir-6789, hsa-mir-1307, hsa-mir-4673, hsa-mir-6719, hsa-mir-3646, hsa-mir-1278, hsa-mir-21, hsa-mir-5697, hsa-mir-25, hsa-mir-6874, hsa-mir-1287, hsa-mir-5695, hsa-mir-378d-2, hsa-mir-3909, hsa-mir-6862-1, hsa-mir-103a-2, hsa-mir-595, hsa-mir-1273c, hsa-mir-4427, hsa-mir-6884, hsa-mir-4523, hsa-mir-4795, hsa-mir-941-1, hsa-mir-941-4, hsa-mir-4766,
hsa-mir-7703, hsa-mir-6859-3, hsa-mir-555, hsa-mir-4744, hsa-mir-4436b-1, hsa-mir-4761, hsa-mir-454, hsa-mir-586, hsa-mir-558, hsa-mir-425, hsa-mir-6871, hsa-mir-544b, hsa-mir-6869, hsa-mir-664b, hsa-mir-940, hsa-mir-6873, hsa-mir-200b, hsa-mir-125b-2, hsa-mir-588, hsa-mir-2116, hsa-mir-6515, hsa-mir-8066, hsa-mir-7706, hsa-mir-4727, hsa-mir-3680-1,
hsa-mir-5000, hsa-mir-4438, hsa-mir-6785, hsa-mir-5682, hsa-mir-6506, hsa-mir-611, hsa-mir-6079, hsa-mir-3140, hsa-mir-4449, hsa-mir-140, hsa-mir-939, hsa-mir-1233-2, hsa-mir-1290, hsa-mir-4709, hsa-mir-624, hsa-mir-548e, hsa-mir-6780a, hsa-mir-3917, hsa-mir-4786, hsa-mir-4651, hsa-mir-559, hsa-mir-1469, hsa-mir-4498, hsa-mir-4729, hsa-mir-761,
hsa-mir-1228, hsa-mir-874, hsa-mir-3160-1, hsa-mir-4315-1, hsa-mir-6844, hsa-mir-3655, hsa-mir-1296, hsa-mir-1183, hsa-mir-3651, hsa-mir-589, hsa-mir-6735, hsa-mir-4782, hsa-mir-3175, hsa-mir-32, hsa-mir-6769b, hsa-mir-6505, hsa-mir-629, hsa-mir-33a, hsa-mir-6739, hsa-mir-5588, hsa-mir-3614, hsa-mir-548t, hsa-mir-941-2, hsa-mir-5706, hsa-mir-4534,
hsa-mir-383, hsa-mir-3922, hsa-mir-320a, hsa-mir-6514, hsa-mir-1273d, hsa-mir-4641, hsa-mir-4751, hsa-mir-4721, hsa-mir-4517, hsa-mir-7851, hsa-mir-6751, hsa-mir-548k, hsa-mir-1181, hsa-mir-4504, hsa-mir-6769a, hsa-mir-8082, hsa-mir-548an, hsa-mir-4668, hsa-mir-4457, hsa-mir-7976, hsa-mir-548a-3, hsa-mir-3671, hsa-mir-6827, hsa-mir-937, hsa-mir-3181,
hsa-mir-561, hsa-mir-3138, hsa-mir-6508, hsa-mir-3654, hsa-mir-3179-4, hsa-mir-6778, hsa-mir-3192, hsa-mir-1281, hsa-mir-548o-2, hsa-mir-6801, hsa-mir-3173, hsa-mir-5187, hsa-mir-1914, hsa-mir-648, hsa-mir-3691, hsa-mir-6825, hsa-mir-4657, hsa-mir-92b, hsa-mir-148b, hsa-mir-5001, hsa-mir-576, hsa-mir-1304, hsa-mir-153-2, hsa-mir-1302-11, hsa-mir-5591,
hsa-mir-192, hsa-mir-6843, hsa-mir-6726, hsa-mir-4666a, hsa-mir-1288, hsa-mir-5702, hsa-mir-5088, hsa-mir-6885, hsa-mir-8086, hsa-mir-20a, hsa-mir-30c-1, hsa-mir-6822, hsa-mir-4479, hsa-mir-30c-2, hsa-mir-3130-2, hsa-mir-6070, hsa-mir-6783, hsa-mir-6748, hsa-mir-6842, hsa-mir-4687, hsa-mir-4659a, hsa-mir-6762, hsa-mir-6764, hsa-mir-4774, hsa-mir-6775,
hsa-mir-6797, hsa-mir-6817, hsa-mir-664a, hsa-mir-1262, hsa-mir-647, hsa-mir-4742, hsa-mir-6826, hsa-mir-19a, hsa-mir-5583-2, hsa-mir-320b-2, hsa-mir-4691, hsa-mir-4452, hsa-mir-5692b, hsa-mir-6781, hsa-mir-5687, hsa-mir-6834, hsa-mir-3618, hsa-mir-1254-1, hsa-mir-3692, hsa-mir-641, hsa-mir-210, hsa-mir-3916, hsa-mir-571, hsa-mir-7113, hsa-mir-4512,
hsa-mir-1306, hsa-mir-17, hsa-mir-7110, hsa-mir-554, hsa-mir-301a, hsa-mir-3144, hsa-mir-484, hsa-mir-3607, hsa-mir-548u, hsa-mir-4665, hsa-mir-1233-1, hsa-mir-6854, hsa-mir-5090, hsa-mir-4295, hsa-mir-3659, hsa-mir-6890, hsa-mir-1255a, hsa-mir-6733, hsa-mir-4750, hsa-mir-6838, hsa-mir-6786, hsa-mir-6511a-1, hsa-mir-2909, hsa-mir-1292, hsa-mir-6732,
hsa-mir-6749, hsa-mir-3158-1, hsa-mir-4451, hsa-mir-637, hsa-mir-30e, hsa-mir-92a-1, hsa-mir-5089, hsa-mir-1226, hsa-mir-591, hsa-mir-6798, hsa-mir-548ar, hsa-mir-1253, hsa-mir-4738, hsa-mir-630, hsa-mir-5585, hsa-let-7d, hsa-mir-6779, hsa-mir-3199-2, hsa-mir-200c, hsa-mir-4804, hsa-mir-941-3, hsa-mir-6846, hsa-mir-6501, hsa-mir-635, hsa-mir-6805,
hsa-mir-6872, hsa-mir-6818, hsa-mir-643, hsa-mir-3605, hsa-mir-4789, hsa-mir-4728, hsa-mir-4723, hsa-mir-6875, hsa-mir-627, hsa-mir-634, hsa-mir-16-2, hsa-mir-4749, hsa-mir-6754, hsa-mir-4771-2, hsa-mir-4707, hsa-mir-3912, hsa-mir-4720, hsa-mir-1282, hsa-mir-1248, hsa-mir-1180, hsa-mir-6803, hsa-mir-671, hsa-mir-6839, hsa-mir-548h-3, hsa-let-7a-1,
hsa-mir-941-5, hsa-mir-6780b, hsa-mir-5581, hsa-mir-3657, hsa-mir-4467, hsa-mir-194-2, hsa-mir-6770-3, hsa-mir-6835, hsa-mir-106b, hsa-mir-6893, hsa-mir-7161, hsa-mir-5094, hsa-mir-877, hsa-mir-6824, hsa-mir-6859-1, hsa-mir-4779, hsa-mir-3165, hsa-mir-942, hsa-mir-6771, hsa-mir-1266, hsa-mir-6738, hsa-mir-30b, hsa-mir-3610, hsa-mir-6886, hsa-mir-6852,
hsa-mir-616, hsa-mir-3122, hsa-mir-101-1, hsa-mir-130b, hsa-mir-4800, hsa-mir-6849, hsa-mir-5690, hsa-mir-186, hsa-mir-4444-1, hsa-mir-6862-2, hsa-mir-6511b-2, hsa-mir-4658, hsa-mir-499a, hsa-mir-1273h, hsa-let-7c, hsa-mir-324, hsa-mir-6836, hsa-mir-4633, hsa-mir-6728, hsa-mir-125a, hsa-mir-6812, hsa-mir-550a-2, hsa-mir-3941, hsa-mir-6840, hsa-mir-3620,
hsa-mir-5047, hsa-mir-4642, hsa-mir-1343, hsa-mir-6133, hsa-mir-141, hsa-mir-8077, hsa-mir-6856, hsa-mir-621, hsa-mir-612, hsa-mir-2278, hsa-mir-7705, hsa-mir-3653, hsa-let-7a-2, hsa-mir-4435-1, hsa-mir-6895, hsa-mir-7-1, hsa-mir-101-2, hsa-mir-1268b, hsa-mir-3652, hsa-mir-6734, hsa-mir-1289-1, hsa-mir-3684, hsa-mir-185, hsa-mir-191, hsa-mir-6889,
hsa-mir-1236, hsa-mir-3115, hsa-mir-3116-1, hsa-mir-3189, hsa-mir-581, hsa-mir-6857, hsa-mir-200a, hsa-mir-4647, hsa-mir-6851, hsa-mir-640, hsa-mir-1825, hsa-mir-6750, hsa-mir-1285-1, hsa-mir-7111, hsa-mir-6807, hsa-mir-4423, hsa-mir-6878, hsa-mir-4515, hsa-mir-3064, hsa-mir-4470, hsa-mir-3656, hsa-mir-8055, hsa-mir-614, hsa-mir-3157, hsa-mir-578,
hsa-mir-6516, hsa-mir-4422, hsa-mir-4756, hsa-mir-7109, hsa-mir-4315-2, hsa-mir-4435-2, hsa-mir-4695, hsa-mir-26a-2, hsa-mir-6832, hsa-mir-1243, hsa-mir-3136, hsa-mir-3662, hsa-mir-30a, hsa-mir-6509, hsa-mir-548f-3, hsa-mir-4459, hsa-mir-762, hsa-mir-6816, hsa-mir-6727, hsa-mir-5582, hsa-mir-609, hsa-mir-659, hsa-mir-569, hsa-mir-1293, hsa-mir-550a-3,
hsa-mir-548aw, hsa-mir-6804, hsa-mir-6861, hsa-mir-4765, hsa-mir-5688, hsa-mir-22, hsa-mir-6743, hsa-mir-4653, hsa-mir-6850, hsa-mir-3944, hsa-mir-301b, hsa-mir-4500, hsa-mir-550a-1, hsa-mir-4644, hsa-mir-4258, hsa-mir-6865, hsa-mir-613, hsa-mir-4706
